purine ribonucleoside triphosphate binding
Homo sapiens, Harmonizome dataset GO Molecular Function Annotations 2023

Interacting selectively and non-covalently with a purine ribonucleoside triphosphate, a compound consisting of a purine base linked to a ribose sugar esterified with triphosphate on the sugar. (Gene Ontology, GO_0035639)

Link: http://amigo.geneontology.org/amigo/term/GO:0035639
Set type: molecular function
Association: gene-molecular function associations from curated gene annotations
Measurement: association by literature curation

Genes (477):
AARS1, AARS2, ABCA1, ABCA12, ABCA2, ABCB1, ABCB6, ABCB8, ABCB9, ABCC6, ABCD1, ABCD3, ABCD4, ABCE1, ABCF1, ABCF2, ABCF3, ABCG1, ABCG5, ABCG8, ABL1, ACLY, ACTA1, ACTC1, ACVR1,
ACVR1B, ACVRL1, ADSS1, ADSS2, AGAP2, AK5, AKT1, AKT2, AKT3, ANXA6, ARF1, ARF3, ARF4, ARF5, ARF6, ARFIP2, ARFRP1, ARHGEF5, ARL1, ARL11, ARL14, ARL17A, ARL2, ARL3, ARL4A,
ARL4C, ARL4D, ARL5A, ARL5B, ARL5C, ARL6, ARL8A, ARL8B, ATL1, ATL2, ATL3, ATP10D, ATP1A1, ATP1A2, ATP1A3, ATP5F1A, ATP5F1D, ATP7A, ATP7B, BCKDK, BLM, BMPR1A, BMPR1B, BMS1, BRSK1,
BRSK2, BTK, CAD, CAPRIN1, CARS1, CARS2, CDC42, CDC42BPA, CDC42BPB, CDC42BPG, CDK11A, CDK11B, CDK6, CDKL5, CHD8, CILK1, CLPX, DAPK1, DAPK2, DAPK3, DARS2, DDX25, DHX36, DHX9, DIRAS1,
DIRAS2, DIRAS3, DMPK, DNM2, DRG1, DRG2, DTYMK, DYNC1LI1, DYRK2, DYRK3, EEF1A1, EIF2B2, EIF4A3, EIF4G1, ENPP1, EPB42, ERAS, ERCC6, ERN1, ERN2, FICD, GALK1, GBP1, GBP2, GBP3,
GBP4, GBP5, GBP6, GBP7, GCH1, GCK, GEM, GIMAP7, GLUD1, GLUD2, GNA11, GNA14, GNA15, GNAI1, GNAQ, GNAT1, GNAT2, GNL1, GNL2, GNL3, GPI, GSS, GTPBP10, GTPBP4, GUK1,
HACL1, HARS1, HASPIN, HEXIM1, HNRNPU, HRAS, HSP90AA1, HSP90AA2P, HSP90AA4P, HSP90AB1, HSP90AB2P, HSP90AB3P, HSP90AB4P, HSPA1A, HSPA1B, HSPA4, HSPA4L, HSPA5, HSPA8, IDE, IFIH1, IFT27, IGHMBP2, INSR, IRAK3,
KCNJ1, KCNJ11, KCNJ8, KIF14, KIFC1, KRAS, KSR1, LANCL2, LATS1, LATS2, LIG4, LMTK2, LOC107984156, LONP1, LRRK2, LSG1, MAP3K20, MAP3K5, MAP3K6, MAP4K1, MAP4K2, MAP4K3, MAP4K4, MAP4K5, MARK1,
MARK2, MARK4, MAST1, MAST2, MCM6, MFHAS1, MINK1, MKNK1, MKNK2, MLKL, MMAA, MORC2, MOV10L1, MRAS, MSH2, MSH6, MTG2, MTHFD1L, MTHFS, MTPAP, MTREX, MVK, MX2, MYH10, MYH8,
MYH9, MYO18A, MYO1B, MYO1F, MYO9B, N4BP2, NAIP, NDUFA13, NEK11, NEK6, NIM1K, NLRC4, NLRP1, NLRP3, NME1, NMUR2, NOA1, NOL9, NRAS, NT5C2, NUAK2, NVL, OAS1, OAS2, OAS3,
OLA1, OXSR1, P2RX2, P2RX3, P2RX4, P2RX5, P2RX6, P2RX7, P2RY1, PANK3, PAPOLA, PCK1, PDK2, PDK3, PDK4, PDXK, PEAK1, PEX1, PEX6, PFKL, PFKM, PFKP, PGK1, PGK2, PI4K2A,
PIF1, PIM1, PINK1, PIP4K2B, PLK1, PMVK, PNKP, PNPLA8, PPIP5K1, PPIP5K2, PPP5C, PRAG1, PRKACB, PRKAG1, PRKAG2, PRKCI, PRPS1, PRPS1L1, PRPS2, PSMA6, PTPA, PXK, PYGL, RAB10, RAB11A,
RAB11B, RAB13, RAB14, RAB1B, RAB21, RAB22A, RAB25, RAB26, RAB27A, RAB27B, RAB28, RAB29, RAB2A, RAB2B, RAB31, RAB32, RAB33A, RAB33B, RAB35, RAB37, RAB38, RAB39A, RAB39B, RAB42, RAB4A,
RAB4B, RAB5A, RAB6A, RAB7A, RAB8A, RAB9A, RABL3, RABL6, RAC1, RAC2, RAC3, RAD51, RALA, RALB, RAN, RANBP17, RAP1A, RAP1B, RAP1BL, RAP2A, RAP2B, RAP2C, RASEF, RASL12, REM1,
REM2, RERG, RHEBL1, RHEBP1, RHOA, RHOB, RHOBTB1, RHOBTB2, RHOBTB3, RHOC, RHOD, RHOF, RHOG, RHOH, RHOJ, RHOQ, RHOT1, RHOT2, RHOU, RHOV, RIGI, RIT1, RIT2, RND1, RND2,
RND3, RNF112, RPS6KA4, RPS6KA5, RRAD, RRAGA, RRAGB, RRAGC, RRAGD, RRAS, RRAS2, RRM1, RTEL1, RUNX3, RYR1, SARS2, SCG5, SEPHS1, SEPTIN12, SEPTIN4, SEPTIN6, SIK1, SIK2, SIK3, SLC12A4,
SMARCA5, SMC4, SNRK, SPHK1, SRP54, SRPK1, SRPK2, SRR, STK11, STK17A, STK17B, STK26, STK3, STK36, STK38, STK38L, STK4, SYN1, SYN2, SYN3, TAOK1, TAP1, TAP2, TARS1, TBCK,
TDG, TGFBR1, TGM2, THG1L, TLK1, TLK2, TNK1, TOP1, TRIB1, TRIM23, TRIP13, TRNT1, TRPV1, TSR1, TSSK1B, TSSK2, TSSK3, TSSK6, TUBA1A, TUBA1B, TUBA1C, TUBA3C, TUBA3D, TUBA3E, TUBA4A,
TUBA4B, TUBA8, TUBAL3, TUBB1, TUBB2A, TUBB2B, TUBB3, TUBB4A, TUBB4B, TUBB6, TUBB8, TUBB8B, TUBD1, TUBE1, TUBG1, TUBG2, TWF1, TWF2, UBA2, UHMK1, VPS4A, WNK1, WNK2, WNK3, WNK4,
YARS2, ZAP70
